Organism: Rattus norvegicus
Source: miEAA, GO Annotations indirect mature

microRNAs (2):
rno-miR-34c-5p, rno-miR-124-3p

microRNA set: epithelial cell morphogenesis (GO:0003382)
